Organism: Homo sapiens
Source: Harmonizome
curated annotations of genes with molecular functions

(S)-2-(5-amino-1-(5-phospho-D-ribosyl)imidazole-4-carboxamido) succinate lyase (fumarate-forming) activity: ADSL
UDP-N-acetylglucosamine-dolichyl-phosphate N-acetylglucosaminephosphotransferase activity: DPAGT1
  Catalysis of the reaction: UDP-N-acetyl-D-glucosamine + dolichyl phosphate = UMP + N-acetyl-D-glucosaminyl-diphosphodolichol. (Gene Ontology, GO_0003975)
riboflavin binding: RTBDN
inositol-1,3,4,5,6-pentakisphosphate 2-kinase activity: IPPK
D2 dopamine receptor binding: CLIC6, GNAI1
  Interacting selectively and non-covalently with a D2 dopamine receptor. (Gene Ontology, GO_0031749)
tRNA pseudouridine(13) synthase activity: PUS7
chondroitin 4-sulfotransferase activity: CHST11, CHST12, CHST13, CHST9
  Catalysis of the reaction: 3'-phosphoadenosine 5'-phosphosulfate + chondroitin = adenosine 3',5'-bisphosphate + chondroitin 4'-sulfate. (Gene Ontology, GO_0047756)
motilin receptor binding: MRLN
pantetheine hydrolase activity: VNN1, VNN2
  Catalysis of the reaction: (R)-pantetheine + H(2)O = (R)-pantothenate + cysteamine. (Gene Ontology, GO_0017159)
growth hormone-releasing hormone activity: GHRH, GHRL
  The action characteristic of growth hormone-releasing hormone, any of a family of peptide hormones that act on the anterior pituitary to stimulate the secretion of growth hormone and exert a trophic effect on the gland. (Gene Ontology, GO_0016608)
4-galactosyl-N-acetylglucosaminide 3-alpha-L-fucosyltransferase activity: FUT3, FUT4, FUT5, FUT6, FUT7, FUT9
NAD+-protein-histidine ADP-ribosyltransferase activity: PARP1
1-aminocyclopropane-1-carboxylate synthase activity: ACCS
  Catalysis of the reaction: S-adenosyl-L-methionine(1+) = 1-aminocyclopropane-1-carboxylate + S-methyl-5'-thioadenosine + H(+). (Gene Ontology, GO_0016847)
icosanoid receptor activity: CYSLTR1, CYSLTR2, LTB4R, LTB4R2
  Combining with an icosanoid to initiate a change in cell activity. (Gene Ontology, GO_0004953)
opioid receptor binding: GNAO1, GNAS, PDYN, PENK, PNOC
  Interacting selectively and non-covalently with an opioid receptor. (Gene Ontology, GO_0031628)
linoleoyl-CoA desaturase activity: FADS2, MUSK
glycogen phosphorylase activity: PYGB, PYGL, PYGM
  Catalysis of the reaction: glycogen + phosphate = maltodextrin + alpha-D-glucose 1-phosphate. (Gene Ontology, GO_0008184)
beta-N-acetylhexosaminidase activity: HEXA, HEXB, HEXD, OGA
  Catalysis of the hydrolysis of terminal non-reducing N-acetyl-D-hexosamine residues in N-acetyl-beta-D-hexosaminides. (Gene Ontology, GO_0004563)
phosphatidate cytidylyltransferase activity: CDS2, CHEK2, TAMM41
  Catalysis of the reaction: CTP + phosphatidate = diphosphate + CDP-diacylglycerol. (Gene Ontology, GO_0004605)
ferredoxin-[NAD(P)H] reductase activity: FDXR
2-oxo-4-hydroxy-4-carboxy-5-ureidoimidazoline decarboxylase activity: URAD
laminin receptor activity: AGER, BCAM, MCAM
  Combining with a laminin, a glycoprotein that constitutes the majority of proteins in the basement membrane, to initiate a change in cell activity. (Gene Ontology, GO_0005055)
glycerophosphocholine phosphodiesterase activity: GPCPD1
  Catalysis of the reaction: H2O + L-1-glycero-3-phosphocholine = glycerol-3-phosphate + choline. (Gene Ontology, GO_0047389)
thromboxane-A synthase activity: CYP2S1, TBXAS1
  Catalysis of the reaction: prostaglandin H(2) = thromboxane A(2). (Gene Ontology, GO_0004796)
second spliceosomal transesterification activity: SLU7
  Catalysis of the second transesterification reaction of spliceosomal mRNA splicing. Ligation of the two exons occurs via a transesterification reaction where the free 3'-hydroxyl group of the 5' exon is the nucleophile attacking the 3' splice site. Non-expressed sequences are now detached from the exons. In cis splicing, the intron is in a lariat structure. (Gene Ontology, GO_0000386)
NADPH-hemoprotein reductase activity: MTRR, NDOR1, VDAC2
  Catalysis of the reaction: NADPH + H+ + n oxidized hemoprotein = NADP+ + n reduced hemoprotein. (Gene Ontology, GO_0003958)
bisphosphoglycerate mutase activity: BPGM, PGAM4
  Catalysis of the reaction: 3-phospho-D-glyceroyl phosphate = 2,3-bisphospho-D-glycerate. (Gene Ontology, GO_0004082)
lipopolysaccharide immune receptor activity: LY96, NDUFA2, SCARB1, TLR2, TLR4
zinc ion sensor activity: SLC39A4
protein-L-histidine N-tele-methyltransferase activity: METTL18, SETD3

Collection: GO Molecular Function Annotations 2025
